Organism: Homo sapiens
Source: Enrichr library BioPlex 2017
Set type: proteins that physically interact with the named protein or belong to its complex
Resource: http://bioplex.hms.harvard.edu/

Genes (15):
TSSC4, SYF2, YJU2, PPIE, SNRPG, USB1, EAPP, PLRG1, SNRPN, WDR83, SNRPF, NKAPD1, KIAA1143, SNRPE, PRPF19

Set: GPATCH1
